GO0030374 ligand dependent nuclear receptor transcription coactivator activity
Mus musculus, miEAA, miRWalk GO mature

microRNAs (16):
- mmu-let-7b-5p
- mmu-miR-124-3p
- mmu-miR-136-5p
- mmu-miR-146a-5p
- mmu-miR-15a-5p
- mmu-miR-181a-5p
- mmu-miR-223-3p
- mmu-miR-26a-5p
- mmu-miR-297a-5p
- mmu-miR-30e-5p
- mmu-miR-324-3p
- mmu-miR-362-5p
- mmu-miR-425-5p
- mmu-miR-696
- mmu-miR-7b-5p
- mmu-miR-9-5p
